# PMC12178829-mmc4.xlsx-Sheet_4-MEG3-KD_Up-ID_AR

Organism: Homo sapiens
Source: Harmonizome dataset Rummagene Transcription Factor Associations 2026
Set type: transcription factor
Association: gene-transcription factor associations from automated text-mining of biomedical literature
Measurement: association by text-mining

Genes (832):
JUNB, PAQR6, BCAM, CDC42EP5, TSNAXIP1, CYP19A1, PSENEN, FANK1, NDUFB7, CD14, SIGIRR, PILRA, NME3, POLR2L, A4GALT, SCRN2, SPSB2, LRRC75B, SWSAP1, TSHR, PHPT1, CPNE7, IFFO1, DNPH1, IZUMO4,
NTRK1, TRIM73, ABCA9, LRRC56, CCDC74A, BAX, PSD, SECTM1, CDA, NAT14, ABHD14B, ZNF524, ARPC4, CNIH2, EGF, C1QTNF12, NFASC, PF4, LRP1B, SH2D6, RPS15, HEXD, CNFN, ZMYND15, BTK,
JOSD2, ISG15, PYCARD, CD81, ZNF581, PSMB9, WDR97, NECAB3, PDCD1, S100A6, POMZP3, KLHL30, HSD11B1L, ABCB1, LCAT, MYOM1, BST2, SYNE4, PCP2, ZNF579, PMF1, SMIM45, GALNT15, SLPI, ELOB,
LSM7, UQCC2, TMEM86B, SOX17, RABL6, COX14, SLC33A2, LY6E, DEPP1, RPS19, RPS27L, PRRX2, INO80B, SHH, CTSF, METTL26, KAZALD1, GRIN2A, PPBP, GAA, FN3K, FLT3, APOBR, EXOC3L1, GIPR,
GSTP1, TAF1L, GPC3, SPACDR, APOE, WASHC1, TCEA2, MYCN, C1orf122, VPS28, TLE6, NOXA1, IL3RA, RSAD2, MX1, TMEM141, GLIS1, TGFBR3L, EEF1A2, SPINK1, GLI2, PGAP3, PYROXD2, B3GAT3, COPE,
RUNX1T1, VPS9D1, SUGCT, RAC3, IFI35, PRF1, PET100, SLC27A5, DENND6B, MEIS3, TMEM147, EPHA3, COX6B2, ASPHD1, TERT, HLA-DOB, CAPS, CYP2D6, TSTD1, NPW, ADAP1, RFNG, FBXO32, FCGR3A, ANG,
LYG1, ZNF205, TEX22, TIMP1, MARCHF10, IQCC, TBC1D17, GPX1, MUC12, MAGIX, CD22, FOXH1, SYNGR1, KCP, TNFSF12, SERTAD1, FLVCR2, PDGFRA, DCN, D2HGDH, MBLAC1, MYL9, ZNHIT1, GDF15, LAMTOR2,
TMEM238, FLT1, ACKR1, IRF7, WNT1, AKR1B10, C1R, PCOLCE, P2RX6, TMEM91, HAPLN3, STAC3, THOC6, DUSP23, IL4I1, LGALS9, MYO15B, ORAI3, LMNTD2, NDUFB11, FBXL15, ABTB1, SPTA1, PRKCG, HES4,
RPP25L, PLPP2, VSIG10L, GADD45GIP1, IL24, BBC3, CCDC88B, GSTA1, C1S, CYP2E1, IFI44, RGCC, CERCAM, AK1, ATP6V1F, CRIP2, HSD17B2, SPRN, NUPR1, ETV2, ATP5MC2, H2AC6, CPM, SLC67A1, IFIT3,
LRRC27, COX5B, CDKN2A, RNASEH2C, PPP1R16A, TMEM8B, SHOC1, SHPK, SHF, TMSB10, SCX, BLOC1S1, H2BC5, ZNF414, TSPAN10, ITGB1BP2, FAAP20, FLOT1, DDIT3, KNDC1, SCNN1D, TNFRSF10C, SH2B2, LAGE3, REM2,
MT1X, CADM3, GRM3, IFI27, C1orf53, ALK, SNCG, RPLP1, MCRIP2, SLC47A2, PDE6G, SLC2A5, KRT83, BEST4, MZF1, FAM234A, OPRM1, MIEN1, CGB7, IRF9, NOTCH3, IFITM3, BGN, FIS1, SERF2,
NPAS1, CYS1, KIT, PIGQ, ADGRA2, PHKG2, NKX6-1, UGT1A9, STRA6, PANX2, ATOH8, CCDC159, TSPO, MORN3, ELMO3, HLA-C, CLEC18B, COL28A1, RRAD, DAPK2, SEZ6L2, IFIT1, FCGR3B, REC8, MGMT,
POLD4, MICOS13, SAA1, C5AR2, ECH1, YJEFN3, EXOSC4, PRSS21, RPS19BP1, ACKR3, C12orf57, KRTCAP3, RAMP1, SLC48A1, MPL, CHCHD10, GAMT, MPDU1, SYT8, LCN12, CLU, FAM229A, CD164L2, GLIPR2, MAPK8IP2,
NAGLU, RPP21, MYH3, DNAJC4, LYRM9, TMEM240, ZP3, TMPRSS9, NDUFA11, NPIPA1, EBI3, WDR83OS, PEAK3, HIGD2A, MAGI2, FAM174C, ADH1B, LY6D, LGALS3BP, PEG3, EDN2, PRXL2A, CCS, HLA-B, TMPRSS2,
PCSK1N, EPHA5, EGFL7, MUC6, CCDC106, LRRC61, MRPS17, PARP10, SULT1E1, IDUA, PRR22, HSD3B7, TMEM121, ERG, TPGS1, ANKRD65, NSMCE1, ZGLP1, CCN6, ALKBH7, MRPL12, ATP5ME, TMEM205, GLI1, SLC22A16,
SLC15A3, SDSL, COL6A2, FAU, RNF208, NINJ1, TRAPPC6A, CCDC78, ETV7, CYP2A7, INAFM1, RRAS, CKB, PLA2G4C, COL11A2, HDAC5, CFD, SPATC1L, FUOM, HGFAC, SHFL, COMTD1, ANKK1, ROMO1, ADAMTS13,
U2AF1L4, SYP, IGFBP6, BRI3, NDUFS8, PCDH12, CA9, DNAAF4, PAFAH1B3, TPM2, CD86, NPIPB15, DIPK1B, TMEM258, LMO1, KLHL6, NPDC1, MZT2A, SAA2, TNFRSF25, WNT11, ASGR1, CYP2B6, IKZF1, AQP9,
HLX, CTSD, LMTK1, TLCD1, SPMIP1, CYP2A6, SLC29A4, BATF2, FUZ, CYP1A2, CRLF2, LCE3D, ANKRD23, PPDPF, GABRA6, SURF2, NT5C, CYP3A4, GRN, AURKC, SPACA6, ODAD3, SLC22A14, CARD11, TMEM175,
FDXR, CLDND2, TCAP, FNDC10, CXCL11, PSCA, WFDC3, MAOA, MMP12, VMO1, COL22A1, RPL18, ABHD14A, BBLN, UQCRQ, SEPTIN1, RPS17, MZT2B, IFIT2, GATD3, CIMAP1B, YPEL3, ATP5F1D, ZNF385A, LAMTOR4,
COPS9, FAM184B, CDH16, TMEM89, IFI27L1, VWCE, HSD11B1, TNNI2, H1-2, RPL13, FAM167B, CYP27A1, ESPN, NECAB2, DPP7, BABAM1, MDK, PLA2G6, JAK3, KEL, PLAC8, NTRK2, PGGHG, TM4SF19, AKR1C1,
PDZK1IP1, PSPN, PRSS22, DNASE1L2, PIK3CG, HSD17B1, ERBB4, DDTL, HLA-F, SERPING1, KCNAB2, GMPR, PIDD1, IFI27L2, RAPGEF3, DLK2, FBXO44, ZFTRAF1, NDUFB10, ASPSCR1, SELENOM, CLEC2B, RPS9, RHBDL1, PERM1,
FKBP1B, FXYD3, H4C14, TREM1, ZNF358, ZNF284, C19orf33, EDF1, GALK1, ZFPM1, PRODH, VAMP5, ZNF688, MIB2, ANKRD24, UQCC5, HGF, CTF1, S100A9, COX6B1, MMP24OS, SPPL2B, TNNT1, LINC02560, EFEMP2,
COMMD6, CCL5, GNB1L, SCNN1B, CLN3, CRYBA2, SCG5, SEC31B, VSIR, CORO7, GUCY2D, QTRT1, ZNF517, MAP1LC3A, KRTAP2-3, BEST2, PREX2, HAGHL, PAXX, PRPF31, S100A5, NTHL1, STON1, ITK, ADAMTS5,
UXT, COL6A1, S100A13, CTXN1, RPS28, SCAND1, CD79B, HOXC4, IL33R, PEMT, CEBPD, SAT2, TTLL1, HMOX1, H2AC25, REX1BD, VASN, THBS3, WNT6, SLC45A1, AURKAIP1, UFSP1, RHPN1, SAXO4, PGLS,
ZNF22, ATP2A1, CDK5RAP3, DGCR6L, ISYNA1, ANAPC11, PTP4A3, ALPP, SYT12, UCN2, FPR1, ARSA, IFI44L, MRPL41, CUTA, ALDH3A1, MYL2, FLT4, HSD3B1, S100A8, SYTL1, SLC25A10, PRKN, COX8A, PSORS1C1,
MAP4K1, DDT, ZNF580, MYL6B, PRAF2, PLPP4, TMEM134, HSPB8, SELENOO, MFGE8, RPL28, HRCT1, APOD, HLA-A, SMO, RHCE, MRPL55, STXBP2, HSF4, ID1, DCST2, RAB26, MRPL54, TMEM198, CSF3,
GRINA, ALDH3B1, C1QTNF6, ETFB, MRPL23, PTCH2, SPRR4, CXCR4, FAM89B, FBF1, CCDC157, ARMC12, PCSK4, MADCAM1, AMY2B, INKA1, APRT, RPLP2, CYP2C8, CA11, RASL10A, COMMD4, DHRS3, S100A4, OAS2,
IFITM1, KRT14, VEGFB, INHA, TNFRSF14, NOTCH4, EPHA7, CSMD1, PEX16, TEK, CBY1, RET, MAMSTR, OXLD1, TMEM54, NDUFA3, SAMD11, EFNA4, SMPD3, IGFBP4, CASP14, F12, DECR2, CD19, ODAPH,
NFATC4, CXCL10, OAS1, HINT2, THAP8, LCN2, IGFBP3, CITED4, RPL36, RTP4, RAPSN, SCARF2, BIK, IFI6, TREM2, TMEM225B, NDUFA7, SYCE1L, NICOL1, CYSRT1, ISLR, HCFC1R1, ARL2, OASL, ADAMTS2,
PAX5, SPAG4, GALT, AMH, MUC1, HSH2D, CALML6, PAPLN, GLI4, GCNA, HNF1A, PRSS27, ZNF771, CLEC11A, IFITM10, KCNMB4, PLK5, PRSS36, CCN5, S100P, TREX2, HCN2, JMJD4, CHCHD5, IGF1,
PEX11G, CCDC74B, SEMA6C, H4C8, KRT15, SMOC1, NTRK3, DRD4, HDAC10, CATSPERG, GRB7, PDGFRB, CYP4B1, UCN, METRN, SFTPB, ABCG1, PCBP3, ASIC3, NENF, PLAAT2, NAA38, PRR36, TMEM160, NFKBIL1,
GATA4, ABCC6, LMF1, CD7, NAA10, MXD3, LTBP3, SDHAF2, CST3, DHX58, NAPSA, TMEM208, RPL18A, GPX4, SSR4, RANGRF, ANKS3, AKR1C2, RABAC1, NUDT14, TMEM191C, TMEM45B, FKBP2, BTBD19, TMEM219,
MX2, CEL, RNF112, REEP2, TEDC1, PNPLA7, TKFC, UGT1A7, ACAP1, PIERCE1, DPM3, CGB8, SP140, PLAAT4, APOL1, MSLN, ENDOV, ACSF2, IFNL1, FTCD, SHC2, AR, LIN7B, ARL16, SMIM1,
CYP2C9, CEACAM19, EPHB1, ZNHIT2, NRTN, RNF181, ZPLD1

Study: PMC12178829
